Organism: Homo sapiens
Source: Probes & Drugs

Targets (5):
- AMPC: biochemical pActivity 4.7
- TGR: biochemical pActivity 7.0
- LMNA (lamin A/C): biochemical pActivity 5.0
- MAPT (microtubule associated protein tau): biochemical pActivity 4.4
- TSHR (thyroid stimulating hormone receptor): biochemical pActivity 4.8

Compound: PD229449
